# brain-derived neurotrophic factor binding

Organism: Canis lupus familiaris
Source: Gene Ontology annotations
Aspect: molecular function
Evidence codes: IEA electronic annotation

Binding to brain-derived neurotrophic factor.

Genes annotated directly (1):
- NTRK2 (neurotrophic receptor tyrosine kinase 2): enables, IEA

Identifier: GO:0048403
Synonyms: BDNF binding
Parent terms: is a neurotrophin binding
